microRNA set: MIR156
Species: Arabidopsis thaliana
Database: miEAA, miRBase Family precursor

microRNAs (12):
- ath-MIR156a
- ath-MIR156b
- ath-MIR156c
- ath-MIR156d
- ath-MIR156e
- ath-MIR156f
- ath-MIR156g
- ath-MIR156h
- ath-MIR157a
- ath-MIR157b
- ath-MIR157c
- ath-MIR157d
